Organism: Homo sapiens
Source: Harmonizome dataset DISEASES Text-mining Gene-Disease Association Evidence Scores
Set type: disease
Association: gene-disease associations from automated text-mining of biomedical literature
Measurement: association by text-mining

Genes (24):
- MYOD1 (myogenic differentiation 1)
- CD99 (CD99 molecule (Xg blood group))
- PAX3 (paired box 3)
- MYF6 (myogenic factor 6)
- PAX7 (paired box 7)
- CENPV (centromere protein V)
- ETV1 (ETS variant transcription factor 1)
- MYOG (myogenin)
- EWSR1 (EWS RNA binding protein 1)
- MYF5 (myogenic factor 5)
- HMGA1 (high mobility group AT-hook 1)
- ETV6 (ETS variant transcription factor 6)
- WT1 (WT1 transcription factor)
- PIDD1 (p53-induced death domain protein 1)
- FUS (FUS DNA/RNA binding protein)
- HMGA2 (high mobility group AT-hook 2)
- CD34 (CD34 molecule)
- HBA1 (hemoglobin subunit alpha 1)
- HBA2 (hemoglobin subunit alpha 2)
- LCK (LCK proto-oncogene, Src family tyrosine kinase)
- NPY (neuropeptide Y)
- KRT20 (keratin 20)
- KRT7 (keratin 7)
- MB (myoglobin)

Gene list: ectomesenchymoma
